Phenotype: anterior/posterior pattern specification
Species: Danio rerio
Database: ZFIN single-gene phenotypes, by affected structure or process
Description: The regionalization process in which specific areas of cell differentiation are determined along the anterior-posterior axis. The anterior-posterior axis is defined by a line that runs from the head or mouth of an organism to the tail or opposite end of the organism.
Identifier: GO:0009952
Parent terms: is a regionalization
Child terms with annotated genes: somitogenesis (70); anterior/posterior axis specification (11); forebrain anterior/posterior pattern specification (1); rostrocaudal neural tube patterning (29); neural plate anterior/posterior regionalization (4); anterior/posterior pattern specification involved in pronephros development (1)
Aspect: biological process

Genes whose perturbation gives this phenotype (6):
- pax6a (paired box 6a): (disrupted) WT + MO1-pax6a ZDB-PUB-061020-4
- pax6b (paired box 6b): (disrupted) WT + MO1-pax6b ZDB-PUB-061020-4
- cdx4 (caudal type homeobox 4): (disrupted) cdx4<hi2188aTg/+> ZDB-PUB-080226-20; (disrupted) cdx4<hi2188aTg/hi2188aTg> ZDB-PUB-080226-20
- gdf11 (growth differentiation factor 11): (process quality) WT + MO2-gdf11 ZDB-PUB-100811-8
- ncor1 (nuclear receptor corepressor 1): (disrupted) WT + MO1-ncor1 ZDB-PUB-090914-38; (disrupted) WT + MO2-ncor1 ZDB-PUB-090914-38
- tab2 (TGF-beta activated kinase 1 (MAP3K7) binding protein 2): (disrupted) AB + MO1-tab2 ZDB-PUB-100525-18

Further genes annotated to more specific terms (107):
- tp53 (tumor protein p53)
- cdh2 (cadherin 2, type 1, N-cadherin (neuronal))
- slc2a2 (solute carrier family 2 member 2)
- dnm2a (dynamin 2a)
- notch1a (notch receptor 1a)
- ctnnd1 (catenin delta 1)
- ppp1r12a (protein phosphatase 1, regulatory subunit 12A)
- buc (bucky ball)
- zgc:92360 (zgc:92360)
- rela (RELA proto-oncogene, NF-kB subunit a)
- lrrc8aa (leucine rich repeat containing 8 VRAC subunit Aa)
- fzd2 (frizzled class receptor 2)
- gon4lb (gon-4 like b)
- cul2 (cullin 2)
- lamb1a (laminin subunit beta 1a)
- atp1a1a.1 (ATPase Na+/K+ transporting subunit alpha 1a, tandem duplicate 1)
- grhl2b (grainyhead like transcription factor 2b)
- lamc1 (laminin subunit gamma 1)
- jupa (junction plakoglobin a)
- agrn (agrin)
- numb (NUMB endocytic adaptor protein)
- tbx6 (T-box transcription factor 6)
- setb (SET nuclear proto-oncogene b)
- zic3 (zic family member 3 heterotaxy 1 (odd-paired homolog, Drosophila))
- dld (deltaD)
- ptk7a (protein tyrosine kinase 7a)
- fgf22 (fibroblast growth factor 22)
- abraa (actin binding Rho activating protein a)
- pax2a (paired box 2a)
- cyp26a1 (cytochrome P450 family 26 subfamily A member 1)
- supt6h (SPT6 homolog, histone chaperone and transcription elongation factor)
- rgs3a (regulator of G protein signaling 3a)
- bcl2l16 (BCL2 like 16)
- sox17 (SRY-box transcription factor 17)
- nes (nestin)
- dsg2.1 (desmoglein 2, tandem duplicate 1)
- smg5 (SMG5 nonsense mediated mRNA decay factor)
- psen1 (presenilin 1)
- churc1 (churchill domain containing 1)
- grhl3 (grainyhead like transcription factor 3)
- cap1 (cyclase associated actin cytoskeleton regulatory protein 1)
- dsc2l (desmocollin 2 like)
- sbno2a (strawberry notch homolog 2a)
- gli2a (GLI family zinc finger 2a)
- igf2b (insulin like growth factor 2b)
- rpl11 (ribosomal protein L11)
- scube2 (signal peptide, CUB domain, EGF-like 2)
- vangl2 (VANGL planar cell polarity protein 2)
- her1 (hairy-related 1)
- nin (ninein (GSK3B interacting protein))
- psenen (presenilin enhancer, gamma-secretase subunit)
- atoh8 (atonal bHLH transcription factor 8)
- sbno1 (strawberry notch homolog 1 (Drosophila))
- pals1a (protein associated with LIN7 1, MAGUK p55 family member a)
- foxh1 (forkhead box H1)
- ctcf (CCCTC-binding factor (zinc finger protein))
- popdc1 (popeye domain cAMP effector 1)
- ybx1 (Y box binding protein 1)
- rapgef1a (Rap guanine nucleotide exchange factor (GEF) 1a)
- mib1 (MIB E3 ubiquitin protein ligase 1)
- dlc (deltaC)
- apc (APC regulator of WNT signaling pathway)
- pabpc1a (poly(A) binding protein, cytoplasmic 1a)
- fgf8a (fibroblast growth factor 8a)
- psen2 (presenilin 2)
- slc7a6os (solute carrier family 7 member 6 opposite strand)
- dicer1 (dicer 1, ribonuclease III)
- hes6 (hes family bHLH transcription factor 6)
- draxina (dorsal inhibitory axon guidance protein a)
- her7 (hairy and enhancer of split related-7)
- upf1 (UPF1 RNA helicase and ATPase)
- chd7 (chromodomain helicase DNA binding protein 7)
- foxc1a (forkhead box C1a)
- fgf16 (fibroblast growth factor 16)
- mapk14a (mitogen-activated protein kinase 14a)
- poc5 (POC5 centriolar protein homolog (Chlamydomonas))
- camk2n2a (calcium/calmodulin dependent protein kinase II inhibitor 2a)
- chsy1 (chondroitin sulfate synthase 1)
- fbxo5 (F-box protein 5)
- myh9b (myosin, heavy chain 9b, non-muscle)
- cdc42se1 (CDC42 small effector 1)
- dkk3a (dickkopf WNT signaling pathway inhibitor 3a)
- gbx1 (gastrulation brain homeobox 1)
- dub (duboraya)
- upf2 (UPF2 regulator of nonsense mediated mRNA decay)
- neo1a (neogenin 1a)
- mcu (mitochondrial calcium uniporter)
- foxd5 (forkhead box D5)
- smg6 (SMG6 nonsense mediated mRNA decay factor)
- zeb2a (zinc finger E-box binding homeobox 2a)
- slc48a1b (solute carrier family 48 member 1b)
- igf2a (insulin like growth factor 2a)
- myh10 (myosin, heavy chain 10, non-muscle)
- kank3 (KN motif and ankyrin repeat domains 3)
- cdc25b (cell division cycle 25B)
- pcdh18a (protocadherin 18a)
- pou5f3 (POU domain, class 5, transcription factor 3)
- nphp3 (nephronophthisis 3)
- ripply1 (ripply transcriptional repressor 1)
- tbx16 (T-box transcription factor 16)
- ccdc80 (coiled-coil domain containing 80)
- gas7a (growth arrest specific 7a)
- itga5 (integrin subunit alpha 5)
- tcf7l1a (transcription factor 7 like 1a)
- f2 (coagulation factor II, thrombin)
- rtf1 (RTF1 homolog, Paf1/RNA polymerase II complex component)
- aph1b (aph-1B gamma-secretase subunit)
